Compounds and their targets, Probes & Drugs
Organism: Homo sapiens

N-4-Chlorobenzylisatin: F12 (biochemical pActivity 7.49); BCHE (biochemical pActivity 4.66); CES2 (biochemical pActivity 7.5)
PD129620: F12 (biochemical pActivity 7.51); CES2 (biochemical pActivity 7.51)
PD179577: F12 (biochemical pActivity 7.96)
PD129617: F12 (biochemical pActivity 7.99); CES2 (biochemical pActivity 7.99)
CHEMBL222752: F12 (biochemical pActivity 8.0); ACHE (biochemical pActivity 5.48)
CHEMBL222644: F12 (biochemical pActivity 8.1); CDC25A (biochemical pActivity 4.82)
Acenanthrene-9,10-dione: F12 (biochemical pActivity 8.11)
R1678: F12 (biochemical pActivity 8.25); CES2 (biochemical pActivity 8.01)
N-Acetyltyramine: F13A1 (biochemical pActivity 6.7); KDM4E (biochemical pActivity 4.4)
PD119749: F13A1 (biochemical pActivity 7.0)
PD139586: F13A1 (covalent); TGM2 (covalent)
PD139587: F13A1 (covalent); TGM2 (covalent)
PD139588: F13A1 (covalent); TGM2 (covalent)
PD139591: F13A1 (covalent); TGM2 (covalent)
PD139768: F13A1 (covalent); TGM2 (covalent)
PD139769: F13A1 (covalent); TGM2 (covalent)
PD139770: F13A1 (covalent); TGM2 (covalent)
PD139771: F13A1 (covalent); TGM2 (covalent)
PD139772: F13A1 (covalent); TGM2 (covalent)
PD139855: F13A1 (covalent); TGM2 (covalent)
PD139589: F13A1 (covalent; biochemical pActivity 4.57); TGM2 (covalent; biochemical pActivity 5.55)
PD139592: F13A1 (covalent; biochemical pActivity 5.05); TGM2 (covalent; biochemical pActivity 5.64)
PD138777: F13A1 (covalent; biochemical pActivity 6.66); TGM2 (biochemical pActivity 6.82)
PD138775: F13A1 (covalent; biochemical pActivity 7.26); TGM2 (biochemical pActivity 7.34)
PD194367: F13A1 (inhibitor; covalent)
PD005108: F2 (biochemical pActivity 4.0)
TAME: F2 (biochemical pActivity 4.05)
DMP-777: F2 (biochemical pActivity 4.1); ELANE (inhibitor; biochemical pActivity 7.64)
CYANIN: F2 (biochemical pActivity 4.12)
WAY-345285: F2 (biochemical pActivity 4.2)
CRA_9785: F2 (biochemical pActivity 4.31); F10 (biochemical pActivity 4.96); PLAU (biochemical pActivity 5.02)
COCHINCHINENENE B: F2 (biochemical pActivity 4.75)
WAY-326448: F2 (biochemical pActivity 4.76); CTSB (biochemical pActivity 5.76); HSD17B10 (biochemical pActivity 4.7)
PD178898: F2 (biochemical pActivity 4.81); PRSS1 (biochemical pActivity 4.78); PLAU (biochemical pActivity 4.61)
COCHINCHINENIN B: F2 (biochemical pActivity 4.91)
PD005104: F2 (biochemical pActivity 4.92)
ICX5609224: F2 (biochemical pActivity 5.0)
LY-333545: F2 (biochemical pActivity 5.05)
DAPI: F2 (biochemical pActivity 5.08); FTSZ (biochemical pActivity 4.78)
CHEMBL48029: F2 (biochemical pActivity 5.1); GRIN2B (cellular pActivity 7.01); KCNH2 (cellular pActivity 6.89)
